Organism: Homo sapiens
Source: MSigDB 2026.2.Hs, GO biological process

Members (627):
CFHR2, ARL8B, PLA2G5, SOCS5, CHGA, PIK3R1, HLA-DMB, PLEC, NR4A3, IL23R, IGHV3-23, FGR, FCGR1BP, IL13, GAPT, SLC7A5, RAG2, PSMB1, IGHV7-81, SLA2, LAPTM5, CD177, NKG7, CLNK, PTPN6,
TICAM1, SNAP23, IGHV2-70, IGHG4, TRPM4, MALT1, PKP3, GNAI1, PRKCZ, IFNA4, LEF1, IL12A, IL40, MILR1, PSMA3, IFNA14, IFNA8, IL17A, BCL10, HLA-G, MDK, CD2, C1QA, IL1RAP, CD74,
RIF1, VAMP8, C3, CADM1, HLA-E, C4A, CD180, FCN3, CLEC7A, CD19, IFNA16, MLH1, STX4, IGHV2-5, IGLC7, SASH3, FZD5, SYK, FCGR3B, IGHV3-13, ZP3, LCP1, HCK, MIR520E, IGHG2,
C8B, STX7, MEN1, KLRD1, CLC, FCMR, ADGRE2, CFHR5, FCER1A, CD40LG, STX11, LAMP1, HLA-C, CD244, CD69, KIT, FES, CEBPB, MR1, LYN, C4BPB, MIR302A, TUBB4B, IGHV8-51-1, MRGPRX2,
GAB2, TRAF6, SCART1, HLA-DRA, C7, IGHV3-72, CFI, MPO, C1QC, IFNA10, C9, LY9, BATF, IL1B, IGLC6, JMJD1C, RASGRP4, LILRB4, IGHV4-31, IRAK4, CD55, IGHV1-69D, SPI1, NCKAP1L, AZGP1,
IGHV2-26, HLA-B, RIPK3, STAT5A, APOA1, CRP, C4BPA, CTSH, RSAD2, FOXJ1, MASP2, PIK3R6, SIRT1, TNFRSF14, CTSC, SERPING1, NCR3, RORA, IL23A, IFNE, BRD4, TRAF3IP2, FOXP3, DLL1, PSMA1,
IL6, PSMB8, GATA1, USP5, LEP, CD1D, FCRLB, PSEN1, IGHV3-53, CR1L, SLAMF6, GZMB, ULBP3, CD1C, IL21R, GPR15LG, CLEC12B, IFNA21, KLRC4-KLRK1, KARS1, IGHV3-74, TGFB1, HLA-H, NOS2, IGHG1,
PIK3CG, TMBIM6, PVR, IGHV3-38, CD274, CSF2RB, CD70, IL33, EMP2, JAG1, ULBP1, AHR, TLR9, NECTIN2, SEMA7A, CD81, F2RL1, VSIG4, NOD2, EP300, ADORA3, C1S, STXBP2, DDX60, PSMA4,
IGLC3, CD80, LOXL3, IGHV1-3, PIK3C3, PIK3CD, FCN1, YWHAG, IGHV3-66, GBF1, IGHV3-73, STXBP3, BTN3A2, SNX4, IRF5, RNF168, FCGR2A, TUBB, PLEKHM2, PCYT1A, TBX21, TGFB2, HMGB1, IGHV4-28, FFAR2,
CCR6, KIR3DL1, CCL3, LFNG, IGHV1-18, F2, DNAJB9, CFHR1, CFH, PMS2, ITGAL, GRB2, SEMA4A, KMT5B, C2, CFB, EIF2AK4, IFNK, MASP1, GRP, C8A, SCIMP, HSPD1, MIR21, CD40,
DYSF, SPHK2, TNFSF4, MIR520B, SHLD3, SHLD1, TRIL, FCGR3A, CORO1A, SBNO2, XBP1, IL5, PSMB9, IL27, IL2, CALHM6, PSMA6, PLA2G3, MAPK3, RIGI, IFNG, TRIM6, IGHV3-48, XCL1, BTLA,
CR1, RC3H2, NOTCH2, DOCK11, HLA-DRB3, IL12RB1, IGLL5, SCN11A, MZB1, JAK1, CD7, HTR2A, ITGAM, KLRK1, HLA-A, CD86, IGHV6-1, ICAM1, PSMA7, IGHV1-58, WNT5A, S100A13, ENTPD7, TCIM, IGLL1,
INPP5D, GALNT2, CRTAM, RORC, TAOK3, SLAMF8, DNASE1, CFD, SLAMF1, PARP3, ADAM17, CTSG, IRF8, AGER, FCAR, CD226, PCYOX1L, MAVS, ADAM10, MSH2, PDPK1, RPS19, MFNG, PSMB10, IRAK3,
IFNA7, TRAF2, IGLC1, C4B, PTPRC, PHF14, LAG3, ELANE, APOA2, FCRL3, TNFSF18, HLA-DRB1, PRKAA1, RAET1L, WAS, IL10, ANXA3, IGHV3-11, RTN4, NFKBID, DENND1B, OPA1, RAB44, IL2RG, ANKRD17,
MSH6, A2M, SANBR, ZBTB1, NLRP3, CFHR4, DHX36, DDRGK1, JAK3, PLXNA1, FCGR1A, IGLC2, TIGIT, GRN, UNC13D, SERPINB4, POU2AF1, IL6ST, PHB2, IL17F, NBN, CEBPG, IGHV4-34, GNL1, KLK3,
JAGN1, CLCF1, HMCES, CD5L, HCST, FCER2, RASGRP1, TFRC, IFNB1, MAD2L2, COLEC11, WDR1, LRP1, IGHV2-70D, ASCL2, HFE, CCR2, ITGB2, MTOR, IGHV1-69-2, KLRC1, PSMB4, FERRY3, CFHR3, CLEC2A,
C6, IGHV7-4-1, SLC18A2, C1QB, BTN3A3, CLU, IL18R1, KLRC3, GATA2, SUSD4, STAP1, CFP, KMT2A, VAMP7, TGFB3, FCN2, ARID5A, SLC15A4, IFNA6, TNFRSF1B, IGHV3-64D, RARA, DOCK10, IGHV5-51, SERPINB9,
VAMP2, NCF1, SFTPA1, IL9R, C1R, KLRB1, CYBC1, TREM2, IGHE, PHB1, FUT7, C1QBP, TAC1, IL2RB, MYO1G, DNASE1L3, ACE, PRF1, APP, RC3H1, CRK, PLCG2, DOCK2, IGHV3-43, FCGR2C,
INAVA, MYB, CR2, KIR2DL4, CARD9, EOMES, KLHL22, SPINK5, KMT2E, IFNA2, PLA2G1B, IGHV1-45, TNFSF13, USP17L2, PSMA2, IGHV3-21, CD1A, CD300A, SPN, STXBP1, CD59, TP53BP1, KLRC2, AZU1, CD160,
MAP3K7, TYROBP, CD46, CYRIB, IGHV5-10-1, PGC, UFL1, GSDMB, LGALS9, LYST, BTK, TNFRSF4, EPHB2, IFNW1, IL21, NCR1, GPR183, GNAQ, HAVCR2, CRACR2A, CD8A, C8G, CX3CR1, EXOSC3, IGHG3,
RNF8, SLC22A13, INS, PDCD1, IFNA17, GATA3, EXOSC6, DEFB131A, HK1, FER, IGHV3-33, KMT5C, IGHV3-35, IGHV3-49, TNF, CBL, B2M, IGHV3-64, STAT4, RAET1E, LILRA2, IGHV4-61, IGHA2, SECTM1, FBXO38,
IL1R1, IL18RAP, FCGR2B, VAV1, AIRE, LBP, IGHV3-7, RAC2, IGHV3-15, PTK2B, IL12B, IGKC, ULBP2, PSMB3, CD22, MIF, ZC3H12A, IFNL1, LILRB1, KLRC4, CD27, SMAD7, IFNA5, IGHV1-24, CD1B,
KIF5B, LIG4, LGALS3, SEMA6D, FADD, IGHV4-39, IGHV3-30, AP1G1, MICA, GZMK, COLEC10, ARRB2, CEACAM1, TMEM98, IGHV4-4, IGHA1, KLRF2, BST2, IGHV4-59, BRD2, STAT3, IL4I1, GPI, CDH17, PSMA5,
NFKBIZ, NECTIN4, NMU, TREM1, RBP4, MBL2, ST3GAL1, IGHD, CD84, IL4, IRF4, SUPT6H, CD1E, SLC11A1, IL18, PIK3CB, SLAMF7, DDX1, PSMB2, RAET1G, SH2D1B, SOCS3, ANXA1, HLA-F, IL6R,
S100A9, RFTN1, FCER1G, PYCARD, MYO18A, ENPP3, DHX58, IGHV3-16, TLR8, DAO, IFI35, LACC1, FFAR3, LGALS1, SHLD2, JUNB, ARG1, IGHV1-69, CUEDC2, KRT1, NMI, IGHV3-20, C5, CCL19, DDX21,
PAXIP1, PCK1

Gene list: GOBP_IMMUNE_EFFECTOR_PROCESS
immune effector process
Exact source: GO:0002252
